# EPHA3

Organism: Homo sapiens
Source: Harmonizome dataset Kinase Library Tyrosine Kinome Atlas
Set type: kinase
Association: substrate-kinase associations from high-thorughput and low-thoroughput phosphoproteomics data
Measurement: protein expression by mass spectrometry

EPH receptor A3. This gene belongs to the ephrin receptor subfamily of the protein-tyrosine kinase family. EPH and EPH-related receptors have been implicated in mediating developmental events, particularly in the nervous system. Receptors in the EPH subfamily typically have a single kinase domain and an extracellular region containing a Cys-rich domain and 2 fibronectin type III repeats. The ephrin receptors are divided into 2 groups based on the similarity of their extracellular domain sequences and their affinities for binding ephrin-A and ephrin-B ligands. This gene encodes a protein that binds ephrin-A ligands. Two alternatively spliced transcript variants have been described for this gene. [provided by RefSeq, Jul 2008] (NCBI Entrez Gene Database, 2042)

Genes (100):
PTPRB, SYNCRIP, SH2D1B, LSM14B, PSMB4, CENPE, RABL6, THEMIS2, DYNC1LI2, SHE, MCEMP1, ARRDC3, TWF1, KCNN1, ARHGEF16, N4BP3, PPBP, PRNP, YEATS2, IPO8, ALOX5, ARG1, CNOT9, LRBA, TRIM9,
LY6G6F, VPS28, SHROOM1, DPF2, DYNC1LI1, ARAP3, HBS1L, MAGED2, ZNF598, FYB2, MND1, TWF2, CFAP97, TLK1, PTPRA, RGS19, R3HCC1L, SLC39A3, TMEM59, FHIT, RNF2, PTPRE, GREB1, RABGAP1L, GAPT,
LST1, PRRG1, SHTN1, VSIG4, FHOD1, MTCL1, CAPN2, ZCCHC3, TRIOBP, NMT1, PIK3CB, TLK2, PSMC3, PTPRH, IKZF3, PRAM1, LAX1, CMPK1, SPART, ZSCAN25, COPB2, LIFR, VSTM4, ABCC2, ERC1,
IFITM2, STING1, VWA5A, KLC3, SRCIN1, GUCY1B1, PARP4, MRTFB, AFG2B, CEP43, SLC12A5, SIGLEC10, PRRC2B, ARHGEF40, CTNND2, NAP1L1, CORO1A, PRKACB, FPR2, EPHB6, NIFK, CD244, TRIP11, NOX5, STX17
